Shprintzen-Goldberg craniosynostosis syndrome
Homo sapiens, Enrichr library Rare Diseases AutoRIF ARCHS4 Predictions

Set type: genes associated with a disease
Resource: https://amp.pharm.mssm.edu/geneshot/

Genes (200):
FBLN2, NID1, CLIC4, ANKRD52, MICAL2, ARHGEF12, ITGB1, ARHGEF17, BMP1, RAB11FIP5, HDLBP, TEAD1, MACF1, LIMA1, CALD1, GNG12, FKBP10, PTPRK, LPAR1, HEG1, NID2, LOX, AHNAK, COL4A2, ATP2B4,
CD151, CHPF2, LMO7, LPP, NDST1, CLMP, SHC1, MYO1C, VCL, LAMA2, LATS2, GALNT10, SPTBN1, RECK, H6PD, KANK2, COL5A1, TPM4, ADGRA2, SNX33, ZCCHC24, EPAS1, DOCK1, CNOT12, SH3BP4,
SPARC, EXT1, SETD7, LAMB2, AFF4, FSTL1, TRAM2, LAMB1, ZNF469, NT5E, TRIO, GPX8, EFEMP2, ADAM9, COL16A1, PARVA, ACTN4, LTBP1, MYOF, SYDE1, LTBP2, COL6A1, RPS6KA2, DDR2, PALM2AKAP2,
MMP2, ECE1, KIF13A, OSMR, COL3A1, NOTCH2, IGFBP7, ANTXR1, CYTH3, CCN1, SERPINH1, LASP1, COL5A2, SH3PXD2A, CKAP4, TLN1, ADAMTSL1, DLC1, HSPG2, CD248, PDGFRB, EHD2, CALU, ARSJ, ITGAV,
CDC42BPB, FLNA, FNDC3B, LOXL2, MYH9, FRMD6, RCN3, FKBP9, SEMA3C, COL1A2, PALLD, NIBAN2, SH3PXD2B, ADAMTS12, EFEMP1, RRBP1, ITGA11, SLIT3, CCDC80, LRP1, KIRREL1, BMPR2, MXRA5, IL6ST, MYO1B,
MARVELD1, POFUT2, VEGFC, JCAD, RAI14, RBMS1, GAS6, LAMC1, IGFBP4, SLC12A4, MXRA8, AMOTL1, NTN4, CRIM1, PTPN14, THBS1, COL12A1, PLOD2, ABI3BP, TIMP2, TAGLN, YAP1, COL1A1, EVC, TSPAN9,
CREB3L1, AFAP1, FBN1, COL6A2, COL6A3, CAPN2, IRS1, MFAP5, BGN, FN1, LOXL1, LAMA4, MYLK, CAV1, VASN, ITPRIPL2, ACTN1, CDH11, CHST3, ITGBL1, MMP14, SNTB2, CAVIN1, PRRX1, ARHGAP29,
ADAMTS1, ABL1, PCDHGB5, PLOD1, MRC2, TBC1D2B, MYL9, TNS1, BCL9L, MAP4, SASH1, ADAMTS2, EMILIN1, PXDN, MPRIP, COL8A1, SLC38A2, FAM114A1, NEK7, CCN2, UACA, HTRA1, SSC5D, FERMT2, FOXC2
